Organism: Homo sapiens
Source: TFLink, small-scale evidence

Targets (5):
- SATB1 (SATB homeobox 1): inferred by curator [TRRUST]; PMID 24039598, 29087512
- NFKB1 (nuclear factor kappa B subunit 1): inferred by curator [TRRUST]; PMID 24039598, 19124729, 29087512
- IRF7 (interferon regulatory factor 7): inferred by curator [TRRUST]; PMID 29087512, 20392859
- JUN (Jun proto-oncogene, AP-1 transcription factor subunit): inferred by curator [TRRUST]; PMID 19124729, 29087512
- RELA (RELA proto-oncogene, NF-kB subunit): inferred by curator [TRRUST]; PMID 24039598, 19124729, 29087512

Transcription factor: TNFAIP3 (TNF alpha induced protein 3)
